SLC27A6
Homo sapiens, Enrichr library BioPlex 2017

Set type: proteins that physically interact with the named protein or belong to its complex
Resource: http://bioplex.hms.harvard.edu/

Genes (10):
ATP6V0D1, EVA1C, KCNA5, LRRC15, PCDHGB4, PMEL, TTC4, UST, WDR41, ZNRF4
